Organism: Homo sapiens
Source: ChEA3, GTEx co-expression library
Content: the 300 genes whose expression follows the factor's most closely across GTEx samples

Co-expressed genes (300):
GOLGA2, DLK1, HGSNAT, CTTN, GHRHR, EOLA1-DT, VAT1, VWA5A, NIPAL2, GH1, P3H3, POU1F1, MYO15A, MIR7-3HG, ATP10D, IL17RC, DVL2, SPICE1, NEUROD4, MCOLN3, SFT2D2, TUSC2, LZTR1, ZNF10, PRL,
CUL7, FZD6, FSIP2-AS1, AAAS, CMC2, IGSF1, SUN1, ARFGAP1, SS18, SEC31A, SPATA2, FAM114A1, GOLGB1, TMEM61, GOLGA3, AGPAT3, PLXNA3, TMEM214, FKBP9, GNG12, TRIM4, TMEM138, RNF157, TVP23C, CPSF7,
BAIAP3, NUDT3, TBC1D20, EOLA2-DT, GPR50-AS1, SMPD4, PDGFD, POMC, SIX6, LHX3, UNK, NPHP3, KIF1B, PTPN23, SNX21, NCOR2, DLG5, MON2, PIAS3, COL22A1, FBXW8, ZSWIM8, LDB1, GCSH, SGSH,
GHSR, BTBD19, MTMR9, TERF2, VEPH1, KHDC4, SNX33, LMNA, COG7, MIDEAS, VPS54, ACCS, ELMO1, INTS3, SNN, MAGED2, LRRC41, ZRANB2, NF2, ITPK1, ALDH5A1, FFAR4, TNRC6A, POFUT2, HDAC7,
MORC4, ARHGAP36, LINC01473, MBTPS1, ADORA1, RARS2, H2AZ2, AGO3, TBX19, FHIP2B, BID, TMEM170B, SMIM13, TTC14, CDKN2A, TMEM43, ALG13, EIF4E, IRS4, VPS13B, FKBP10, LTBP3, SLC25A33, DDB2, B3GNT9,
NFAT5, NKTR, MEGF6, TULP3, DVL3, RAB11FIP4, KDELR1, RPL6, PTBP1, CCM2, SNRNP25, PCDHB13, TBC1D8B, CSHL1, PCMT1, FSD1, PGRMC2, KBTBD11, RCHY1, PIGL, PROP1, PCYT1B, CCDC14, RPL7A, PRRC1,
ZNF841, ATP7A, NNAT, SMAD5, TTC8, AFF4, DCAF16, DYNLL2, TFPT, UBE2Q2P1, NAB1, CD276, BABAM1, GATAD1, CDRT4, ITGB5, FAM156B, RACK1, CHPF2, PCGF3, PGP, TMEM87B, MRPL28, POLR2I, ACBD5,
NXF1, ATP1A2, PRR12, NACC1, MED12, PPP1R3F, TANC1, ACSL6, DIDO1, MARVELD1, STAT2, MGAT3, ARL1, TTC1, MKKS, MRC2, METTL21A, DDX39B, FAM168A, PAWR, DENND4C, FRS3, PINK1, VSTM2B, UNC45A,
RNH1, VGLL4, UROS, LINC01963, GSK3A, ISLR, ARMCX2, RPL10A, KLF8, PDCD6IP, RBFOX1, MTSS2, IPO13, CNOT12, THBS3, PLD3, CACNG7, KIF21B, AEBP2, LAPTM4A, MAPK9, SLC8B1, YWHAE, KCNJ5-AS1, MLST8,
RPS4X, ZMYM6, CSNK1E, NDUFAF4, ASF1A, JAG1, GPRC5B, APBA2, C12orf76, GPR50, MDK, MRPL49, RPL8, SNHG18, GORASP2, CSMD1, CEP44, CHST14, SEC61A2, USE1, DESI1, ASIC1, RPL17, IST1, VBP1,
RPL35A, CREG1, UBE2M, SNAPC5, AASDHPPT, SLC10A3, TMEFF1, PFDN6, PRKCZ, RIMKLA, NR4A2, CADM2, MIR9-2HG, FOXRED1, MFAP2, RPL7, MIEN1, PPP1R16B, NDRG2, SREK1, OMG, PLXDC2, TDRKH, ASRGL1, ARMCX4,
ADAP1, DZIP1L, LANCL2, EFHC1, ZCCHC17, OTOS, D2HGDH, AMN1, RNF34, CLCN4, KCNJ9, RPL18, LRP1B, PDE4A, LRRC3B, TTC7B, CORO2B, RMDN3, ZNF559, GPHN, METTL17, PCDH9, TMEM168, APC2, CDH20

Transcription factor: PLAGL1 (PLAG1 like zinc finger 1)
